Gene list: MP:0008495 decreased IgG1 level
Species: Mus musculus
Database: Enrichr library MGI Mammalian Phenotype 2017
Set type: genes associated with a phenotype

Genes (92):
Ltb, Tnfrsf13c, Tlr7, Rnf168, Akap13, Dbnl, Nup98, Hells, Fcer1g, Nfkbia, Birc3, Sppl2a, Irf4, Zeb1, Rif1, Map3k8, Il5ra, Aicda, Nedd4, Ruvbl2, Cd36, Traf5, Icosl, Nlrp10, Batf,
Cd40lg, Tlr8, Il21r, Spib, Dll1, Itpkb, Pou2f2, Nfatc1, Pik3cd, Nfkb1, Cd81, Cd40, Cr2, Il13, Vav1, Il6st, Cd83, Bach2, Cd37, Xbp1, Rel, Tnfrsf1a, Atp11c, Map4k3, Arid3a,
Tnf, Vav2, Stat6, Polq, Cd79a, Ighm, Igll1, Msh2, Cd274, Cd22, Igh-J, Il4ra, Lta, Sash3, Bcl6, Mybl1, Sh3bp2, Nfkb2, Tnfrsf13b, Arhgef4, Il4, HLA-DQB1, Spns2, Rasgrp3, Pax5,
Mir155, Rfx5, Ifnar2, Lck, Pou2af1, Rela, Syk, Cd79b, Rnf8, Hoxc4, Ptgs2, Sdc1, Prkd2, Nfil3, Bmal1, Fli1, Gcnt3
